Set: Glucose
Species: Homo sapiens
Database: Enrichr library PhenGenI Association 2021
Set type: genes mapped to variants associated with a trait
Resource: https://www.ncbi.nlm.nih.gov/gap/phegeni

Genes (399):
PITX2, MIR548F1, MICU3, KANK1, ARMC9, SIX3, LPAR3, TUBB8P4, TRIB1, RNF8, PDZRN3, MAN2A1, LOC101927421, GALNTL6, SPC25, CHST1, TNC, CDC42P6, YY1P2, LPP-AS2, RNU5B-1, PA2G4P2, ZNF280D, ADRA2A, TCF12,
VTA1, DSG2, ADGRL2, RANP6, TPRA1, PPIAP22, MTRNR2L5, IKZF1, DCAF10, TMPRSS2, SUMO2P5, ADCY5, CETP, ITPK1, LINC01250, HMGCR, CA10, PTPRM, LINC01220, LOC101929457, MIR297, TXNP2, PRECSIT, RNA5SP356, CERT1,
TRI-TAT2-1, MARCKSP1, DLG2, P2RY2, RPS27P3, SV2B, GLIS3, RPS23P3, MYT1L-AS1, MIR548AG1, ARL2BPP7, RNA5SP87, NAP1L1, LOC102724653, LOC401478, LINC00587, LINC02089, MFSD8, MYO5C, PLCG1, FAM180A, MIR4290, ADAM12, LINC00511, UBA52P6,
LOC101928106, LOC101928694, CDH18, LEPR, RPL23AP81, IGF1, LUC7L3, LINC00613, SETD5, PROX1-AS1, ZNF474, LOC102724109, IGF1R, RPL21P107, FADS1, MAML3, ST8SIA6-AS1, NRBP1, PALLD, SYN3, RPL30P9, MAPRE1P1, SLC43A3, RPL21P119, USP45,
PGRMC2, PRDM5, RPL23P10, FTH1P3, ERC2, THEMIS3P, SUGP1, HSPD1P15, NUCKS1, TMEM182, NXPH2, CYYR1-AS1, POLR1F, RPS3AP42, NTM, CCDC88A, RBMS3-AS2, LINC01020, RNA5SP404, LPIN3, PCSK1, MIR4303, PRPF38AP2, KCNH5, SLC9A7P1,
FTO, IGF2BP2, SLC2A2, PLEKHB1, KLHL29, MIR646HG, RPL17P12, SMIM21, AKR1B1P6, EXPH5, BTBD3, NPM1P47, DDX10, SLC6A6P1, RNU7-2P, NIPAL2, DDX10P1, OR2Y1, RPL9P20, PCDH15, B3GALT5, CENPC, KCNS2, RPL6P5, TAOK3,
INSYN1, DMRTA1, RPL26P13, TNFRSF21, LINC00536, PHF10, TAFA1, LIPC, NIPSNAP3B, RNA5SP309, RPL39P27, GAPDHP36, APOB, MGAT5, SLC30A3, INMT, UBA52P1, NGF, DCC, RPL34P23, NPVF, RNF144B, MAP3K2, SIK3, LSM12P1,
TENM2, MIR5702, ABCA12, GPATCH11P1, MTND2P30, UNC13C, SOHLH2, JAKMIP1, TGFBR2, CTIF, EIF3H, PMFBP1, GCKR, YIF1A, MIER1, LINC01699, KCNQ1, RIC3, HAUS2, SEMA5B, ABCB11, LOC157273, POC5, KCNJ15, SLC22A16,
CDC14C, RPL26P31, PEX14, WFS1, OFCC1, KRAS, MRPL48P1, ADD2, TNFSF8, ZFP36L2, LUZP6, PGPEP1L, RPL7P38, JDP2, EIF2AK2, JADE1, RPRM, SNAPC4, ATP2A2, HULC, ARHGEF3, RPS26P28, GRM2, BAZ1B, PEBP4,
FOXN3, ZNF626, HERPUD1, LOC100134391, RBM24, UNQ6494, MYH14, ARMH4, IRS1, ZZEF1, SIX2, PRMT8, AHCYP3, DPYSL5, LOC284395, KRT28, MIR4294, GRHL1, RPL13AP24, KRT18P18, SLC35F4, COX6A1P1, CCDC169-SOHLH2, ALK, ARFGEF2,
CDKAL1, C2CD4B, OTX2P1, LOC101929710, SRIP1, SNX10, MAGEC2, LOC101928923, PURG, POLK, IER5, TDRD15, IQCF6, RMST, ATP2B1, FEM1AP3, TMEM108, MIR7154, SFPQ, ZNF286B, RSL24D1, LINC00485, CRY2, MCF2, KDM2B,
NFKB1, RPL21P99, PSMC1P11, PDE6C, AGA, LINC00261, SLC13A1, SRGAP3, PDE4B, ADARB2, ALG10, PDK1, PLCE1, PA2G4P5, PAK2, ZFHX3, LOC100996351, COX6C, RNA5SP180, BCL3, AGMO, G6PC2, NCKAP5, RAB4A, YKT6,
ST13P3, PHACTR2, ATP2A3, BCL11A, FBXO8, ATP10A, BSX, MX1, OR4C3, GNA15, ITPR3, MADD, GTF3AP5, UNC5C, KRT8P5, ARL2BPP4, PREX1, LOC100507065, TEAD4, PPARGC1A, PLUT, ZCCHC8, SLC30A8, NYAP2, TRQ-TTG9-1,
FOXA2, OR4S1, RNA5SP455, ASTN2, ZPR1, FERD3L, TCF7L2, SLC35D1, NRG3, CCDC71L, CELSR2, SIRAL2, CASC18, LMO1, EXOSC3, CDH13, RREB1, CYP19A1, SPANXN4, CRHR2, ZMAT4, BTBD7P2, DOCK5, LOC101927432, PRR23E,
GCNT2, LINC00861, IL1RAPL1, RPS6KA1, LRRC7, LOC101927998, SNRPEP8, ZNF516, TTC14, RPL11P2, IRX1, LOC101927121, RPL41P1, MAGI3, GRB10, TAFA4, ATG5, GCK, ANKRD40CL, MRPL33, LPL, NAMPT, SLC25A5P9, USH2A, RPL26P32,
LNCNEF, AGO2, MGAT1, HNRNPA1P74, ECI2, LOX, CTNNA2, NEIL3, VWC2, OSTF1, GALNT13, LPP, MTNR1B, ISCA1P2, APOC1, TERF1P3, RAPGEF4-AS1, BBS10, ARAP1, SNX24, SLC39A8, KDM3A, IKZF2, BCL6
